microRNA set: cellular response to iron(III) ion (GO:0071283)
Species: Rattus norvegicus
Database: miEAA, GO Annotations indirect mature

microRNAs (5):
- rno-miR-664-3p
- rno-miR-290
- rno-miR-338-3p
- rno-miR-132-3p
- rno-miR-125a-5p
